gga-miR-1784b-3p
Gallus gallus, miRDB v6.0

Method: targets predicted by MirTarget, scored from 50 to 100; a score above 80 is most likely real

Predicted targets, score 80 to 90 (84):
- FREM2 (FRAS1 related extracellular matrix protein 2)
- C2H6orf52 (chromosome 2 C6orf52 homolog)
- CDK19 (cyclin dependent kinase 19)
- KCNJ6 (potassium inwardly rectifying channel subfamily J member 6)
- PAK2 (p21 (RAC1) activated kinase 2)
- SSBP2 (single stranded DNA binding protein 2)
- ANGPT1 (angiopoietin 1)
- NKD1 (naked cuticle homolog 1)
- FAM126B (family with sequence similarity 126 member B)
- MMP17 (matrix metallopeptidase 17)
- CPPED1 (calcineurin like phosphoesterase domain containing 1)
- MYPN (myopalladin)
- C2CD5 (C2 calcium dependent domain containing 5)
- CCDC127 (coiled-coil domain containing 127)
- COL4A3 (collagen type IV alpha 3 chain)
- PIK3CG (phosphatidylinositol-4,5-bisphosphate 3-kinase catalytic subunit gamma)
- ABCG1 (ATP binding cassette subfamily G member 1)
- MAU2 (MAU2 sister chromatid cohesion factor)
- SLC4A10 (solute carrier family 4 member 10)
- UTS2 (urotensin 2)
- ATF7IP (activating transcription factor 7 interacting protein)
- STON2 (stonin 2)
- TRIO (trio Rho guanine nucleotide exchange factor)
- PROKR1 (prokineticin receptor 1)
- ANTXR2 (ANTXR cell adhesion molecule 2)
- LRRTM1 (leucine rich repeat transmembrane neuronal 1)
- RRAGD (Ras-related GTP binding D)
- MLK4 (mixed lineage kinase 4)
- RFESD (Rieske Fe-S domain containing)
- PDE10A (phosphodiesterase 10A)
- SNX2 (sorting nexin 2)
- BEND3 (BEN domain containing 3)
- SFT2D2 (SFT2 domain containing 2)
- ENTPD7 (ectonucleoside triphosphate diphosphohydrolase 7)
- MAML2 (mastermind like transcriptional coactivator 2)
- ACP1 (acid phosphatase 1, soluble)
- SLC10A7 (solute carrier family 10 member 7)
- IMPG1 (interphotoreceptor matrix proteoglycan 1)
- GATB (glutamyl-tRNA amidotransferase subunit B)
- CASK (calcium/calmodulin dependent serine protein kinase)
- SETD5 (SET domain containing 5)
- SHISA6 (shisa family member 6)
- FNDC3B (fibronectin type III domain containing 3B)
- NEUROD6 (neuronal differentiation 6)
- PAN3 (poly(A) specific ribonuclease subunit PAN3)
- PKN3 (protein kinase N3)
- SLC9A2 (solute carrier family 9 member A2)
- GLO1 (glyoxalase I)
- EYA4 (EYA transcriptional coactivator and phosphatase 4)
- C5orf24 (C5orf24 homolog)
- CLCN1 (chloride voltage-gated channel 1)
- DCP1A (decapping mRNA 1A)
- YOD1 (YOD1 deubiquitinase)
- RIPK3 (receptor-interacting serine-threonine kinase 3)
- CSMD1 (CUB and Sushi multiple domains 1)
- EGR4 (early growth response 4)
- KIAA1143 (KIAA1143)
- CEP97 (centrosomal protein 97)
- XK (XK Kell and VPS13A binding protein)
- ABCD3 (ATP binding cassette subfamily D member 3)
- PIK3R3 (phosphoinositide-3-kinase regulatory subunit 3)
- SOCS6 (suppressor of cytokine signaling 6)
- ELAVL2 (ELAV like RNA binding protein 2)
- TRIM25 (tripartite motif containing 25)
- RASGEF1C (RasGEF domain family member 1C)
- APPBP2 (amyloid beta precursor protein binding protein 2)
- CHSY1 (chondroitin sulfate synthase 1)
- FRMPD4 (FERM and PDZ domain containing 4)
- DNAJB6 (DnaJ heat shock protein family (Hsp40) member B6)
- GUF1 (GUF1 homolog, GTPase)
- CHMP7 (charged multivesicular body protein 7)
- LSM5 (LSM5 homolog, U6 small nuclear RNA and mRNA degradation associated)
- BEND5 (BEN domain containing 5)
- DZIP1 (DAZ interacting zinc finger protein 1)
- MYLK (myosin light chain kinase)
- SCN3A (sodium voltage-gated channel alpha subunit 3)
- KLB (klotho beta)
- CALHM6 (calcium homeostasis modulator family member 6)
- HDAC4 (histone deacetylase 4)
- SH3PXD2A (SH3 and PX domains 2A)
- SLC35F1 (solute carrier family 35 member F1)
- RPH3A (rabphilin 3A)
- LOC101750509 (uncharacterized LOC101750509)
- UBXN2B (UBX domain protein 2B)

Predicted targets, score 90 to 100 (33):
FAM120C LOC121106448 FAM76B FGL1A HEATR5B SUZ12 HDHD5L LOXL1 HECW2 DPF3 SETD4 MFSD4B TTPA MGAT3 ITGB8 EDAR PAG1 B3GNT4 RXFP1 ERO1B CCAR1 ADAM12 PARD3B RASGEF1A INSYN2B
AKAP17A RBMS1 LUC7L2 RB1CC1 EHMT1 RGS9BP TSLIG3A SNX29

Transcript models since retired from RefSeq, score 80 or more (129):
XM_015284035, XM_015280175, XM_004935737, XM_015272684, XM_015274758, XM_419735, XM_004939934, XM_004935734, XM_015291624, XM_015284948, XM_015284025, XM_015286924, XM_015284040, XM_015291638, XM_420344, XM_015284016, XM_015290375, XM_015280168, XM_015284027, XM_015279565, XM_015280443, XM_004935738, XM_015280736, XM_015289489, XM_015280154,
XM_004945607, XM_004934681, XM_015293054, XM_015285185, XM_015284037, XM_015284958, XM_015291670, XM_004949285, XM_015278762, XM_015291647, XM_015291675, XM_015291625, XM_015280167, XM_015284038, XM_004944592, XM_015294037, XM_015280444, XM_015289636, XM_015277029, XM_004940845, XM_015284032, XM_015291661, XM_004945079, XM_015278741, XM_015289465,
XM_004934680, XM_015291650, XM_015275880, XM_015285179, XM_015280182, XM_015282331, XM_015284043, XM_015280166, XM_015284031, XM_015291720, XM_015289832, XM_015280179, XM_015278744, XM_015284024, XM_015273871, XM_015276189, XM_001233410, XM_015284034, XM_015272690, XM_015278634, XM_004942018, XM_015272706, XM_015276182, XM_015280169, XM_015280445,
XM_004949280, XM_015284042, XM_015284547, XM_015277863, XM_004938271, XM_015284041, XM_015275538, XM_015284279, XM_015289468, XM_015282854, XM_015284029, XM_015280450, XM_015280448, XM_015284968, XM_015286423, XM_001231916, XM_004940844, XM_015280180, XM_015276183, XM_015286922, XM_015293053, XM_004939933, XM_004942264, XM_015284039, XM_015293052,
XM_004949286, XM_015284022, XM_015275714, XM_004949281, XM_015280177, XM_015280446, XM_015299414, XM_015273863, XM_015284028, XM_015278750, XM_015280157, XM_015284023, XM_015280165, XM_015273860, XM_015284030, XM_015280178, XM_015285194, XM_015289467, XM_004949283, XM_015294874, XM_015280152, XM_015284033, XM_015272699, XM_015274753, XM_015278755,
XM_004949282, XM_015291664, XM_015289011, XM_015289626
